Organism: Xenopus laevis
Source: Xenbase phenotype annotations

Genes whose perturbation gives this phenotype (24):
- tmem79.S (transmembrane protein 79 S homeolog): mRNA injection PMID:32924931
- lrp6.L (LDL receptor related protein 6 L homeolog): morpholino injection PMID:29017031
- smurf1.L (SMAD specific E3 ubiquitin protein ligase 1 L homeolog): mRNA injection PMID:22674516
- nog4.L (noggin 4 L homeolog): mRNA injection PMID:26973133
- pkdcc.L (protein kinase domain containing, cytoplasmic, gene 1 L homeolog): mRNA injection PMID:27016259
- ctnnb1.L (catenin beta 1 L homeolog): morpholino injection PMID:32924931; morpholino injection|mRNA injection PMID:38968117
- nodal1.S (nodal homolog 1 S homeolog): morpholino injection|mRNA injection PMID:38968117
- pkdcc.S (protein kinase domain containing, cytoplasmic, gene 1 S homeolog): mRNA injection PMID:27016259
- pkdcc.2.S (protein kinase domain containing, cytoplasmic S homeolog): mRNA injection PMID:27016259
- smurf1.S (SMAD specific E3 ubiquitin protein ligase 1 S homeolog): mRNA injection PMID:22674516
- angptl4.L (angiopoietin like 4 L homeolog): mRNA injection PMID:29017031
- dkk1.S (dickkopf WNT signaling pathway inhibitor 1 S homeolog): mRNA injection PMID:38968117
- nog4.S (noggin 4 S homeolog): mRNA injection PMID:26973133
- pkdcc.2.L (protein kinase domain containing, cytoplasmic L homeolog): mRNA injection PMID:27016259
- nog.L (noggin L homeolog): mRNA injection PMID:26973133
- nog.S (noggin S homeolog): mRNA injection PMID:26973133
- lrp6.S (LDL receptor related protein 6 S homeolog): morpholino injection PMID:29017031
- smurf2.S (SMAD specific E3 ubiquitin protein ligase 2 S homeolog): mRNA injection PMID:22674516
- nodal1.L (nodal homolog 1 L homeolog): morpholino injection|mRNA injection PMID:38968117
- angptl4.S (angiopoietin like 4 S homeolog): mRNA injection PMID:29017031
- ctnnb1.S (catenin beta 1 S homeolog): morpholino injection PMID:32924931; morpholino injection|mRNA injection PMID:38968117
- smurf2.L (SMAD specific E3 ubiquitin protein ligase 2 L homeolog): mRNA injection PMID:22674516
- dkk1.L (dickkopf WNT signaling pathway inhibitor 1 L homeolog): mRNA injection PMID:38968117
- tmem79.L (transmembrane protein 79 L homeolog): mRNA injection PMID:32924931

Phenotype: increased size of the cement gland
An increase in the size of the cement gland.
Identifier: XPO:0103374
Synonyms: enlarged cement gland
